microRNA set: pancreatic endocrine carcinoma
Species: Mus musculus
Database: miEAA, MNDR mature

microRNAs (5):
- mmu-miR-141-3p
- mmu-miR-200a-3p
- mmu-miR-200b-3p
- mmu-miR-200c-3p
- mmu-miR-429-3p
